# MP_DECREASED_CIRCULATING_UNSATURATED_TRANSFERRIN_LEVEL

Organism: Mus musculus
Source: MSigDB 2026.2.Mm, Mammalian Phenotype Ontology

reduction in the concentration of transferrin that is not saturated (bound) with iron; this represents the reserve capacity of transferrin and is often measured by the Unsaturated Iron Binding Capacity (UIBC) test

Members (10):
Wdr45 Wars1 Ldlr Pkn2 Cckbr Slc38a4 Slc40a1 Ralgapa2 Lrp1b Oplah

Exact source: MP:0011897
